Organism: Homo sapiens
Source: Harmonizome dataset TargetScan Predicted Conserved microRNA Targets
Set type: microRNA
Association: target gene-microRNA associations predicted using conserved miRNA seed sequences
Measurement: association by computational motif search

Genes (529):
RSU1, N4BP2, SLC32A1, PIGR, PPP4R3B, ROBO1, NUFIP2, NRG2, EHF, ATP13A3, RGS18, ANKRD49, SAMD10, MAGED1, HEMK2, SYT10, GFPT1, ATP23, SLC44A1, GNPDA1, NDUFAF5, TMEM135, NPAS3, KNG1, AGL,
DIP2A, PGRMC1, TCF12, ZFP14, VPS26C, NHSL1, PSMC2, CBX3, B4GALT6, NMT2, RNF41, SSTR1, TRPC6, YARS2, GORAB, GDPD1, PHF14, FGF7, CCDC6, BAG5, DCAF16, PROK2, KRT10, ABHD17C, L1CAM,
WDR77, CD2AP, TMBIM6, PIK3C2G, CELF4, NLGN3, PHF12, GPA33, GALNT7, SLC2A2, ZNF608, LOC100130705, SHROOM3, CORO1C, ZFP28, NEUROD1, MTOR, SLC36A4, SLC35E1, U2SURP, ZNF280D, ARNT, CAPN12, RAB11FIP2, PCM1,
RNF125, CARF, PGM3, IKZF4, DUSP10, INO80, BCL6B, NR3C1, WHAMM, RRAGD, EIF4A2, SNX13, UBE2A, FKTN, DDX20, MAP3K20, CHML, SYNCRIP, ESYT3, CNST, UBE4A, MCHR1, ADGRF5, FOXP2, CCNDBP1,
ADI1, FAM120A, FZD1, TAPT1, ACOT9, CPEB4, SSPN, SCN9A, UACA, IRF2BP2, PTPMT1, CACNA2D3, PDCL, GIPC2, FUT8, CLIC4, CDV3, FAXC, PABIR2, KIAA0408, DLL4, BSN, PI4K2A, CFAP69, SFXN5,
SH3GLB1, ZNF148, SRP19, TNPO3, CNTN3, DCUN1D1, RBFOX2, NIPA2, SPATS2L, LDAF1, AGO1, CHL1, PHACTR2, CLEC3A, SLITRK1, SCFD1, HOXA3, TTPA, LFNG, TRPC5, ETS1, TACR1, SIDT1, FGD6, ME1,
ERBB4, SMARCC1, CAPN7, BCL7A, EPHA5, TTN, FAM20A, LOC100130357, CDK13, AVPR1A, ZNF140, MYO18A, ITFG2, UBXN4, SOCS3, CASP3, ELMOD2, SPTLC2, PRUNE2, ALDH18A1, KLF3, SSR3, DNAJC25, BHLHE22, RAB27B,
ADAMTSL3, HEXIM1, NYAP2, ZC3H11A, IFT20, DENND5B, TENM1, HDAC2, USP12, RAI1, TSN, C1GALT1, PRRC1, ERGIC1, MAFB, PAPOLB, CLHC1, ZDHHC2, CENPA, CLOCK, STXBP5L, ADGRL1, LARP1, PCDH11Y, MED13L,
SLC49A4, MACC1, RBM25, NABP1, BTRC, ALDOB, SELENOT, PCYOX1L, CSMD2, NDC1, ALDH5A1, EDN3, DNAJC10, POU2F1, FAF2, TEK, KLHDC10, XIAP, NAP1L5, LYRM2, POU4F1, MOB1B, CTNNA1, CTBP2, PPP4R3A,
KLHL8, GAS1, CHRNE, ZNF24, TXNDC15, ARID2, ELAVL1, TFAP2C, CDC27, MMAA, MBOAT1, PCDH11X, ELN, RNF14, ZC3H6, KIF14, SLC7A14, DNHD1, ZNF780A, C20orf173, LRRC7, CELSR2, NRAS, MYLK, SLITRK4,
FCGR2B, PDS5B, TRPM7, SASH1, PIK3C2B, SBNO1, PFKFB3, RNF7, MEGF10, UBE2H, SENP5, TRA2B, HOXC10, ACOX1, CEP44, QSER1, HNRNPA3, FBXL5, MTA2, AGBL4, COA7, ATP1A2, CD226, DTL, KANSL1,
PWWP2A, TM4SF18, SGSM2, SRXN1, KIF3B, EN1, ZFC3H1, INSR, SPOCK2, ANO2, ERCC6L2, ASAP2, BTBD7, PALM2AKAP2, ZDHHC20, MFAP3, SPATA6, KLHDC1, GLI1, EYA3, BDNF, CHODL, EFCAB14, GABPA, SUN1,
ZFX, RPRD1B, GDA, CANX, RERG, AK4, COPS3, OLA1, NFX1, UBAP2L, LRRC59, DNMT3B, STRN, IKZF2, RBM17, SCAI, OXNAD1, FAM120C, KCTD2, MAN1A2, IRS1, GLO1, INHBB, CEP350, ANKRD17,
VAX1, LPGAT1, ETNK1, CUX1, AGAP1, SLU7, CYLD, TNFSF8, GAPT, AHCYL1, NIT1, GDE1, RPRD2, GLE1, LAMTOR3, LHFPL3, SLC44A5, CTNNB1, ZNF396, PPM1K, GPR83, SMPD3, LINC02898, NT5DC1, EIF4E3,
CDS2, HAS3, SMG1, STK38, DTX3L, TRIQK, RNLS, LIPH, B3GALNT2, SCN7A, CBFA2T3, GRIA4, STAG2, DENND1B, USP47, SNHG28, COPS2, KCNN3, IPO5, ERCC4, CPEB2, FRAT2, WWC2, INO80D, ADAMTS17,
ZFP36L1, FOXN3, SEC62, CAMSAP1, TAF1, CELF2, NR2F2, ZFHX4, ABL2, CLYBL, MBNL1, YIPF6, PRKCA, LARP4B, SLC10A7, RCAN2, MAP3K2, OPALIN, EIF4EBP2, TRIM68, PLAG1, RAB3B, NOS1, SSR1, ZNF740,
AAK1, KMT2D, KPNA4, NOL4L, SOCS4, MTR, GSE1, GPR155, ACADSB, SBSPON, FAM53B, UHMK1, PANK1, NCOA3, SPTBN1, PEX13, UBL3, CCND2, DSTYK, ATXN7L1, SAMTOR, VCPIP1, PAFAH1B2, FIGNL2, ARHGAP31,
PARVA, ENAH, EDA, ICE2, DBT, AFF4, OSTM1, GAREM1, PTGFRN, NEBL, RAB2A, EML4, GPD1, MATCAP2, TRPS1, MCF2L, PPP2R3A, SEMA6A, HOOK1, CHM, MAP2K7, LGALS8, FLI1, CTIF, CEP85L,
FGL2, TTL, RAB6B, AKAP5, VAPA, LONRF2, SSX2IP, BNC2, POPDC1, FGF5, PURB, COX18, NLN, SLC7A11, SYT11, PPP1R9A, RNF144B, IKZF1, MANEA, PER3, DIPK2B, ZDHHC3, IGF1R, RALGPS2, HMGB3,
STX11, ADCY1, TOR1AIP2, PLCXD3, NSL1, THRB, NRIP3, SHB, PAX6, TRIM66, ZNF398, SLAIN2, SLC1A2, GK5, FUT9, NUDT4, HIC2, ONECUT2, AASS, MLLT6, CALCRL, ARFGEF3, PREPL, MYOCD, AGPS,
NFAT5, HDAC4, TTC33, ERG, RORA, CYRIA, HAUS3, GABRG1, ERLIN2, KCNK10, ATP2B4, MTF1, BLTP3A, PLAGL2, PEG10, SETD7, ELK4, RAB22A, TMEM121B, IL6ST, CNOT6L, DIXDC1, MAP3K13, NEDD4L, HELZ,
TET3, HPCAL4, BMP3, ZNF704

Gene list: hsa-miR-4762-3p
Link: http://www.targetscan.org/cgi-bin/targetscan/vert_70/targetscan.cgi?mirg=hsa-miR-4762-3p
